Memory regulatory T cell, Blood
Homo sapiens, CellMarker 2.0

Cell Ontology: CL:0002678
Papers: Partial remission and early stages of pediatric type 1 diabetes display immunoregulatory changes. A pilot study. Translational research : the journal of laboratory and clinical medicine 2019 (PMID 30953609)
Tissue: Blood
Condition: normal

Marker genes (5):
- CCR4 (C-C motif chemokine receptor 4): experiment (PMID 30953609)
- CD3: experiment (PMID 30953609)
- CD4 (CD4 molecule): experiment (PMID 30953609)
- CD45RO: experiment (PMID 30953609)
- IL2RA (interleukin 2 receptor subunit alpha): reported as CD25; experiment (PMID 30953609)
